Disease: Werner syndrome
Species: Rattus norvegicus
Database: Alliance of Genome Resources disease annotations
Description: A progeroid syndrome characterized by premature aging and age-related phenotypes such as atherosclerosis, arteriosclerosis, cataracts, osteoporosis, soft tissue calcification, premature thinning, graying, and loss of hair, as well as a high incidence of some types of cancers and that has material basis in mutations in the WRN gene, on chromosome 8.
Identifier: DOID:5688
Synonyms: adult premature ageing syndrome; adult premature aging syndrome; adult progeria; Werner's syndrome; Werners syndrome; WRN
Parent terms: is a autosomal recessive disease; is a progeroid syndrome; is a Premature Aging; is a DNA Repair-Deficiency Disorders
Evidence codes: IEA electronic annotation

Associated genes (5):
- Wrn (WRN RecQ like helicase): implicated via orthology, IEA based on WRN (Hsa), Wrn (Mmu), wrn (Dre), wrn-1 (Cel)
- Lmna (lamin A/C): implicated via orthology, IEA based on LMNA (Hsa)
- Exd2 (exonuclease 3'-5' domain containing 2): implicated via orthology, IEA based on Exd2 (Dme)
- Dna2 (DNA replication helicase/nuclease 2): implicated via orthology, IEA based on DNA2 (Sce)
- Blm (BLM RecQ like helicase): implicated via orthology, IEA based on SGS1 (Sce)
